5-methyltetrahydropteroyltriglutamate-homocysteine S-methyltransferase activity
Aspergillus nidulans FGSC A4, Gene Ontology annotations

Catalysis of the reaction: 5-methyltetrahydropteroyltri-L-glutamate + L-homocysteine = L-methionine + tetrahydropteroyltri-L-glutamate.

Identifier: GO:0003871
Synonyms: cobalamin-independent methionine synthase activity
Parent terms: is a S-methyltransferase activity
Aspect: molecular function
Evidence codes: IBA biological aspect of ancestor; IEA electronic annotation

Genes annotated directly (2):
- ANIA_04443 (5-methyltetrahydropteroyltriglutamate-homocysteine S-methyltransferase): enables, IBA; IEA
- ANIA_05019 (cobalamin-independent methionine synthase II family protein): enables, IEA
